Organism: Homo sapiens
Source: Enrichr library Cancer Cell Line Encyclopedia
Set type: genes highly expressed in a cancer cell line relative to other lines
Resource: https://portals.broadinstitute.org/ccle/home

Genes (376):
ZNF79, KCNA3, ZNF821, POGLUT1, LTA, SLAMF7, CNR2, SAMD13, P2RX7, GTPBP10, MAP4K2, LOC100505572, FAM86C1P, RPL32P3, ADGRF3, LOC255411, TTC21A, CR2, DNAJC27-AS1, LOC285401, AICDA, R3HCC1L, ENTPD1, TSSK4, PYHIN1,
DESI2, ZNF541, IFNA2, LOC727869, PLAC8L1, HMCES, UCN, DENND1C, STAP1, LOC100505702, UBQLNL, CD72, FCER2, RASGRP3, LOC100506462, SLC9B1, MED26, GRIN2C, FCRL1, SP140, LOC388796, FGR, CEACAM21, LOC100507495, KCNN3,
CYP2E1, FCRL4, LOC100652787, SPIB, MS4A14, SLC23A1, DNAJB9, CBLN3, DNAI3, KLHL4, ZNF546, CAB39L, LOC100128071, GRAP, AKAP17A, LOC100287177, ABI3, CFAP299, DNAI4, TNFRSF13C, DNAH1, RAB40A, ODAD4, IGHD, TLR10,
SLAMF6, RAB3GAP2, LOC284440, STK33, DTX1, VPREB3, LCA5L, ATP1A1-AS1, ACAP1, ZFAND4, ITIH4, SIT1, EPB41L4A-AS1, IQCH, CD80, XK, S100Z, PMS2P1, CD69, SYVN1, LINC02145, TRAIP, LINC01553, SLC9A9, PLG,
C2orf76, CCT6B, FLT3LG, NLRP4, MROH8, CPNE5, CD48, POPDC2, TRAPPC2, TRIM69, LOC728052, OVGP1, LOC285286, LTB, PM20D1, UMODL1, LOC644794, ZNF548, LOC100506476, MCOLN2, LOC100506029, CCR1, ANKRD34C, POU2AF1, BFSP2,
SELL, TRANK1, STS, ZNF425, UNC13C, MATN4, OR7D2, MZB1, FLJ40852, LOC100506161, PILRA, EBI3, RUBCNL, FCGR2B, CATSPERE, MCEE, LOC100507605, WARS1, CCR7, ERMN, SPATA45, VNN2, GARIN1A, FCRLA, SH2B2,
TLR7, MAP4K1, LINC01590, FLJ37035, PTPN22, VESTAR, BLK, RFPL3S, SEPTIN1, C2orf81, BTLA, SCNN1D, MS4A7, ASIC3, ANKMY1, CD19, GBP5, PABIR3, RELB, GNG7, ERCC6L2-AS1, FCRL5, LOC100507291, IGLV6-57, SPI1,
DPEP2, LOC100505974, CARINH, NLRP11, LOC100131733, HLA-DOA, POU2F2, SPACDR, LOC100506797, SARNP, PVRIG, LOC100506963, LOC100505773, LOC387723, FHL5, LAMB2P1, FNDC1, MIIP, IGHV3-72, LOC100506606, ZC3H8, SERPINA9, LOC100130691, FLJ37201, DDX4,
LOC100507006, CNR1, PNKD, LOC100507616, LEAP2, ZBP1, TOR3A, HLA-DQA1, ZRSR2, COG3, LOC100652917, NUDT9P1, IL10, LINC00158, LY86-AS1, CD86, LAIR2, POLR2J4, ZCWPW1, LINC00174, UHRF2, FAM209A, IFNB1, MDS2, SLC39A9,
COX8C, LOC100507250, TFEB, BSN-DT, PTAFR, TRAV30, HAX1, NAPSB, TRAV39, TXLNB, LAX1, RLN1, MNDA, TSGA10, LOC100507062, ZNF563, RBM26-AS1, DRAM2, ATP6AP1L, BANK1, CCDC163, SLC2A5, LOC284561, THAP2, PRDM15,
P2RY10, ST20, FBXO10, IGHM, CRB1, ADPRH, ZNF391, AGBL2, SPEF2, LOC100287598, LOC100505905, TSLIG1, MEIG1, CD27, LOC100129250, ZNF473CR, CCR5, YJU2B, PKHD1L1, HLA-DOB, SNHG12, SMAD5-AS1, GVINP1, RNF32, CFAP47,
ZNF501, LOC100506502, TNFSF8, UTS2B, CDKL1, EGR4, GDAP1L1, CD37, PDZD2, SPAG5-AS1, MS4A1, IZUMO2, NEK8, ZNF831, FCRL2, FCRL3, FCMR, FAM186B, PROX2, WBP2NL, ANKRD34A, TCL1A, GUSBP11, SIDT1, LOC100507602,
AFF3, HCG26, ZNF441, CHRNA6, PATL2, ZBTB17, CD180, HEY2, SERPINB10, LOC100130705, PARP15, PLEK, CLEC2D, EIF2AK3, SNX20, ZNF335, TRIM39, SLAMF1, TMEM140, C19orf73, CR1, LOC84931, ZKSCAN7, TNFRSF13B, SP110,
LOC100289495, KLKB1, CCDC141, GEMIN8, C20orf96, LILRB1, CDKL3, LOC728743, CD79A, C19orf18, IRF8, C11orf65, LOC100131691, RAD9B, LY9, LOC100507360, CYBB, LOC100506051, GCSAM, MAB21L3, EFCAB12, IGHV1-69, LOC100509205, ANKRD7, CCR3,
GPER1, LOC100507266, DSC1, RFX3, FGD2, LY86, ZNF763, TMEM8B, CD79B, IL21R, ITGAX, SIGLEC10, CMTR1, ERN1, TAS2R5, IFI44L, NUB1, MYLK-AS1, LOC100506342, SESN2, MYH3, LOC100506124, SLC6A16, LEKR1, DNAJC27,
CXorf65

Gene list: EB2 HAEMATOPOIETIC AND LYMPHOID TISSUE
